Factor: CEBPB (CCAAT enhancer binding protein beta) (part 2 of 13)
Species: Homo sapiens
Database: GTRD 20.06
Method: at least one ChIP-seq meta-cluster of the factor in the promoter, -1000 to +100 bp from the transcription start site

Bound genes, continued:
AC245060.5, AC245088.2, AC245100.1, AC245164.1, AC245519.1, AC245884.8, AC245884.9, AC246680.1, AC246785.3, AC253536.3, AC253576.2, AC254629.1, AC254633.1, ACAA1, ACAA2, ACACA, ACACB, ACAD10, ACAD11, ACAD8, ACAD9, ACADM, ACADS, ACADSB, ACADVL,
ACAN, ACAP1, ACAP2, ACAP3, ACAT1, ACAT2, ACBD3, ACBD4, ACBD5, ACCS, ACD, ACE, ACE2, ACE2-DT, ACER2, ACER3, ACHE, ACIN1, ACKR1, ACKR2, ACKR3, ACLY, ACMSD, ACNATP, ACO1,
ACO2, ACOD1, ACOT1, ACOT11, ACOT12, ACOT13, ACOT2, ACOT6, ACOT7, ACOT8, ACOT9, ACOX1, ACOX2, ACOX3, ACOXL, ACOXL-AS1, ACP1, ACP2, ACP3, ACP5, ACP6, ACP7, ACRBP, ACSF2, ACSF3,
ACSL1, ACSL3, ACSL4, ACSL5, ACSL6, ACSM1, ACSM2A, ACSM2B, ACSM3, ACSM4, ACSM5, ACSS1, ACSS2, ACSS3, ACTA2, ACTB, ACTBL2, ACTE1P, ACTG1, ACTG1P14, ACTG1P16, ACTG1P19, ACTG1P22, ACTG1P24, ACTG1P25,
ACTL6A, ACTL7A, ACTL7B, ACTL8, ACTMAP, ACTN1, ACTN1-DT, ACTN2, ACTN3, ACTN4, ACTN4P1, ACTP1, ACTR10, ACTR1A, ACTR1B, ACTR2, ACTR3, ACTR3-AS1, ACTR3B, ACTR3C, ACTR5, ACTR6, ACTR6P1, ACTR8, ACTRT1,
ACTRT3, ACVR1, ACVR1B, ACVR2A, ACVR2B, ACVR2B-AS1, ACVRL1, ACY1, ACYP1, ACYP2, AD000671.3, ADA, ADA2, ADAD1, ADAD1P2, ADAD2, ADAM10, ADAM11, ADAM12, ADAM15, ADAM17, ADAM18, ADAM19, ADAM19-AS1, ADAM1B,
ADAM20, ADAM20P1, ADAM21, ADAM22, ADAM23, ADAM28, ADAM32, ADAM3B, ADAM5, ADAM7, ADAM7-AS2, ADAM9, ADAMDEC1, ADAMTS1, ADAMTS10, ADAMTS12, ADAMTS15, ADAMTS16, ADAMTS17, ADAMTS18, ADAMTS19, ADAMTS20, ADAMTS3, ADAMTS5, ADAMTS6,
ADAMTS7, ADAMTS7P4, ADAMTS9, ADAMTSL1, ADAMTSL2, ADAMTSL3, ADAMTSL4, ADAMTSL5, ADAP1, ADAP2, ADAR, ADARB1, ADARB2, ADAT1, ADAT2, ADAT3, ADCK1, ADCK2, ADCK5, ADCY10, ADCY2, ADCY3, ADCY4, ADCY5, ADCY6,
ADCY6-DT, ADCY7, ADCY9, ADD1, ADD2, ADD3, ADD3-AS1, ADGB, ADGB-DT, ADGRA2, ADGRA3, ADGRA3P1, ADGRB3, ADGRD1, ADGRD2, ADGRE1, ADGRE2, ADGRE3, ADGRE5, ADGRF1, ADGRF3, ADGRF4, ADGRF5, ADGRF5P1, ADGRG1,
ADGRG3, ADGRG5, ADGRG6, ADGRG7, ADGRL1, ADGRL1-AS1, ADGRL2, ADGRL3, ADGRL4, ADGRV1, ADH1B, ADH4, ADH5, ADH5P2, ADH5P3, ADH6, ADH7, ADHFE1, ADI1, ADIPOR1, ADIPOR2, ADIRF, ADISSP, ADK, ADM,
ADNP, ADNP2, ADO, ADORA1, ADORA2A, ADORA2B, ADORA3, ADPGK, ADPGK-AS1, ADPRHL1, ADPRM, ADPRS, ADRA1A, ADRA1B, ADRA1D, ADRB2, ADRB3, ADRM1, ADSL, ADSS1, ADSS2, ADTRP, AEBP1, AEBP2, AEN,
AF001548.1, AF015720.1, AF067845.1, AF067845.5, AF107885.2, AF111167.1, AF111169.3, AF121898.1, AF123462.1, AF124730.1, AF127577.1, AF127577.3, AF127936.1, AF129075.2, AF129408.1, AF131215.2, AF131215.4, AF131215.7, AF131216.4, AF181450.1, AF212831.1, AF213884.3, AF230666.1, AF230666.2, AF240627.1,
AF274854.1, AF279873.3, AF287957.1, AFAP1, AFAP1L1, AFDN, AFF1, AFF3, AFF4, AFF4-DT, AFG1L, AFG2A, AFG2B, AFG3L1P, AFG3L2, AFMID, AFP, AFTPH, AGA, AGAP1, AGAP1-IT1, AGAP11, AGAP1P2, AGAP2, AGAP2-AS1,
AGAP3, AGAP4, AGAP5, AGAP6, AGBL1, AGBL1-AS1, AGBL2, AGBL3, AGBL4, AGBL4-AS1, AGBL5, AGBL5-AS1, AGER, AGFG1, AGFG2, AGGF1, AGGF1P6, AGGF1P8, AGGF1P9, AGK, AGK-DT, AGL, AGMAT, AGMO, AGO1,
AGO2, AGO3, AGO4, AGPAT1, AGPAT2, AGPAT3, AGPAT4, AGPAT4-IT1, AGPAT5, AGPS, AGPS-DT, AGR2, AGR3, AGRN, AGT, AGTPBP1, AGTR1, AGTRAP, AGXT, AGXT2, AHCTF1, AHCY, AHCYL1, AHCYL2, AHCYP7,
AHDC1, AHI1, AHI1-DT, AHNAK, AHR, AHRR, AHSA1, AHSA2P, AHSG, AHSP, AIDA, AIF1, AIF1L, AIFM2, AIG1, AIG1P1, AIM2, AIMP1, AIMP2, AIP, AIRIM, AJ003147.1, AJ003147.2, AJ006995.1, AJ009632.1,
AJ009632.2, AJ011931.1, AJ239318.1, AJ239322.2, AJAP1, AJUBA, AK1, AK2, AK2P1, AK3, AK3P3, AK3P4, AK4, AK4P5, AK5, AK6, AK7, AK9, AKAP1, AKAP1-DT, AKAP10, AKAP11, AKAP12, AKAP13, AKAP17A,
AKAP19, AKAP2, AKAP3, AKAP5, AKAP6, AKAP7, AKAP8, AKAP8L, AKAP8P1, AKAP9, AKIP1, AKIRIN1, AKIRIN2, AKNA, AKNAD1, AKR1A1, AKR1B1, AKR1B10, AKR1B15, AKR1C1, AKR1C2, AKR1C3, AKR1C4, AKR1C6P, AKR1D1,
AKR1E2, AKR7A2, AKR7A3, AKT1, AKT1S1, AKT2, AKT3, AKTIP, AL008626.1, AL008635.1, AL008638.6, AL008718.2, AL008718.3, AL008721.2, AL008723.1, AL008723.2, AL008726.1, AL008729.2, AL009050.1, AL009181.1, AL020994.1, AL020997.2, AL020997.3, AL021026.1, AL021368.1,
AL021391.1, AL021408.1, AL021707.3, AL021707.5, AL021807.1, AL021878.2, AL022313.2, AL022313.4, AL022318.1, AL022323.4, AL022323.5, AL022328.3, AL022329.2, AL022329.3, AL022724.2, AL023284.4, AL023581.1, AL023584.1, AL023693.1, AL023803.3, AL023806.1, AL023806.2, AL023881.1, AL024474.2, AL024497.1,
AL031056.2, AL031123.2, AL031274.1, AL031275.1, AL031283.3, AL031289.1, AL031432.1, AL031432.3, AL031584.3, AL031587.4, AL031593.1, AL031595.2, AL031600.2, AL031600.3, AL031663.3, AL031665.2, AL031666.3, AL031667.3, AL031668.1, AL031670.1, AL031673.1, AL031674.1, AL031687.1, AL031710.2, AL031716.1,
AL031722.1, AL031772.1, AL031773.1, AL031775.1, AL031779.1, AL031848.2, AL032821.1, AL033381.1, AL033381.2, AL033384.1, AL033504.1, AL033528.2, AL033539.1, AL033543.1, AL034347.1, AL034349.1, AL034374.1, AL034376.2, AL034397.2, AL034428.1, AL034548.1, AL034550.1, AL035250.2, AL035420.3, AL035425.2,
AL035701.1, AL049536.1, AL049555.1, AL049597.2, AL049629.1, AL049646.1, AL049648.1, AL049651.2, AL049775.2, AL049775.3, AL049777.1, AL049780.2, AL049794.2, AL049795.2, AL049796.1, AL049833.2, AL049836.2, AL049840.6, AL049871.1, AL050320.1, AL050343.2, AL050344.1, AL050402.1, AL050403.2, AL050404.1,
AL078581.2, AL078605.1, AL078612.1, AL078645.1, AL079343.1, AL080276.2, AL096799.1, AL096803.4, AL096814.1, AL096828.3, AL109614.1, AL109763.1, AL109811.2, AL109811.4, AL109837.2, AL109838.1, AL109914.1, AL109945.1, AL109976.1, AL110115.1, AL110115.2, AL110292.1, AL117332.1, AL117335.1, AL117378.2,
AL117379.1, AL118505.1, AL118522.1, AL118558.3, AL121583.1, AL121612.1, AL121672.1, AL121757.2, AL121759.1, AL121759.2, AL121760.1, AL121761.1, AL121768.1, AL121782.1, AL121790.2, AL121820.2, AL121845.4, AL121852.1, AL121885.1, AL121890.2, AL121890.3, AL121890.4, AL121892.1, AL121902.1, AL121906.1,
AL121928.1, AL121944.1, AL121970.1, AL121985.1, AL121988.1, AL121989.1, AL122008.1, AL122010.1, AL122023.1, AL122125.1, AL132655.1, AL132655.2, AL132655.3, AL132656.3, AL132712.1, AL132801.1, AL132822.1, AL132857.1, AL132875.2, AL132989.1, AL133163.3, AL133167.1, AL133240.1, AL133243.1, AL133243.2,
AL133247.1, AL133255.1, AL133260.2, AL133268.2, AL133297.1, AL133299.1, AL133304.1, AL133330.1, AL133342.1, AL133343.1, AL133353.1, AL133355.1, AL133371.1, AL133372.2, AL133372.3, AL133387.1, AL133396.2, AL133406.3, AL133410.1, AL133410.2, AL133419.1, AL133445.2, AL133467.2, AL133492.1, AL133499.1,
AL133551.1, AL135818.1, AL135818.2, AL135902.2, AL135905.1, AL135908.1, AL135910.1, AL135923.1, AL135934.1, AL135999.3, AL136099.1, AL136115.1, AL136131.2, AL136131.3, AL136141.1, AL136164.4, AL136181.1, AL136221.1, AL136295.6, AL136298.1, AL136301.1, AL136309.4, AL136322.1, AL136359.1, AL136460.1,
AL136501.1, AL136531.1, AL136537.1, AL136982.7, AL136984.1, AL136985.2, AL136987.1, AL137009.1, AL137024.1, AL137026.1, AL137027.1, AL137060.3, AL137071.1, AL137078.2, AL137127.1, AL137224.1, AL137244.1, AL137796.1, AL137802.1, AL137802.2, AL137856.1, AL138478.1, AL138686.1, AL138731.1, AL138759.1,
AL138760.1, AL138762.1, AL138767.1, AL138767.3, AL138831.1, AL138831.2, AL138885.2, AL138895.1, AL138921.2, AL138955.1, AL138963.1, AL138963.4, AL138966.2, AL138995.1, AL139002.1, AL139035.1, AL139099.1, AL139099.4, AL139118.1, AL139120.1, AL139124.1, AL139142.1, AL139193.1, AL139230.1, AL139246.4,
AL139288.1, AL139316.1, AL139317.1, AL139348.1, AL139350.1, AL139383.1, AL139384.2, AL139407.1, AL139412.1, AL139420.2, AL139807.1, AL157359.1, AL157392.3, AL157392.4, AL157392.5, AL157396.1, AL157400.3, AL157400.4, AL157400.5, AL157762.1, AL157786.1, AL157813.1, AL157831.2, AL157871.5, AL157884.2,
AL157888.1, AL157904.1, AL157931.2, AL157937.1, AL157944.1, AL158071.4, AL158071.5, AL158147.1, AL158151.3, AL158151.4, AL158152.2, AL158163.1, AL158163.2, AL158207.2, AL158211.1, AL158211.2, AL158211.4, AL158801.3, AL158817.1, AL158832.1, AL158835.2, AL159153.1, AL159972.1, AL160004.1, AL160035.1,
AL160153.1, AL160290.1, AL160291.1, AL160313.1, AL160313.2, AL160408.2, AL160408.3, AL160408.4, AL160408.5, AL160411.1, AL161431.1, AL161638.1, AL161640.1, AL161668.1, AL161668.2, AL161668.4, AL161669.3, AL161716.1, AL161729.2, AL161747.2, AL161752.1, AL161756.1, AL161757.2, AL161772.1, AL161785.2,
AL161785.3, AL161937.1, AL162151.1, AL162171.1, AL162171.3, AL162231.2, AL162253.1, AL162258.2, AL162311.1, AL162311.3, AL162384.1, AL162391.1, AL162394.1, AL162399.1, AL162400.1, AL162430.2, AL162511.1, AL162574.1, AL162582.1, AL162591.2, AL162632.3, AL162724.1, AL162726.1, AL162726.4, AL162741.1,
AL163051.2, AL163953.1, AL352955.1, AL352977.1, AL352979.2, AL352984.1, AL353150.1, AL353152.1, AL353600.1, AL353604.1, AL353615.1, AL353622.2, AL353651.1, AL353658.2, AL353681.1, AL353708.1, AL353708.3, AL353732.1, AL353743.2, AL353770.4, AL353771.1, AL353796.1, AL353801.1, AL353801.2, AL353801.3,
AL353803.2, AL353803.4, AL353803.5, AL353813.1, AL354707.1, AL354810.1, AL354824.1, AL354836.1, AL354861.2, AL354861.3, AL354872.2, AL354892.1, AL354892.2, AL354892.3, AL354919.1, AL354919.2, AL354950.1, AL354956.1, AL354977.1, AL355001.2, AL355075.1, AL355075.2, AL355075.3, AL355075.4, AL355076.2,
AL355097.1, AL355112.1, AL355297.2, AL355297.3, AL355300.1, AL355303.1, AL355310.1, AL355312.2, AL355314.1, AL355314.2, AL355336.1, AL355376.1, AL355472.2, AL355472.3, AL355482.1, AL355490.2, AL355497.2, AL355516.1, AL355526.1, AL355581.1, AL355596.1, AL355810.1, AL355816.1, AL355922.3, AL355922.4,
AL355974.1, AL355974.2, AL355990.2, AL356017.1, AL356124.2, AL356130.2, AL356277.2, AL356289.1, AL356309.1, AL356310.1, AL356311.1, AL356361.2, AL356364.1, AL356414.1, AL356441.1, AL356481.2, AL356481.3, AL356488.2, AL356489.1, AL356859.1, AL356966.1, AL357033.3, AL357052.1, AL357054.3, AL357054.4,
AL357078.1, AL357078.2, AL357093.1, AL357127.1, AL357140.2, AL357172.1, AL357314.1, AL357315.1, AL357375.1, AL357500.1, AL357518.1, AL357568.2, AL357673.2, AL357793.2, AL357874.2, AL358075.1, AL358115.1, AL358176.1, AL358215.2, AL358292.1, AL358332.1, AL358334.1, AL358334.3, AL358452.1, AL358472.3,
AL358472.4, AL358613.2, AL358779.1, AL358781.1, AL358790.1, AL358933.1, AL358937.1, AL359182.1, AL359232.1, AL359237.1, AL359238.1, AL359258.2, AL359382.1, AL359397.1, AL359458.1, AL359551.1, AL359636.1, AL359636.2, AL359682.1, AL359694.2, AL359697.1, AL359706.1, AL359710.1, AL359711.2, AL359715.1,
AL359715.2, AL359745.1, AL359752.1, AL359764.1, AL359792.1, AL359878.1, AL359880.1, AL359881.2, AL359915.1, AL359921.1, AL359921.2, AL359979.1, AL360012.1, AL360013.2, AL360089.1, AL360091.1, AL360093.1, AL360175.1, AL360182.2, AL360268.1, AL360268.2, AL360270.1, AL360270.2, AL360295.1, AL365203.2,
AL365205.4, AL365258.1, AL365273.1, AL365295.1, AL365318.1, AL365356.3, AL365356.4, AL365434.1, AL365436.2, AL389885.1, AL389889.1, AL390195.1, AL390254.1, AL390718.1, AL390728.5, AL390760.1, AL390816.1, AL390835.1, AL390856.1, AL390862.1, AL390961.2, AL391069.3, AL391095.3, AL391422.2, AL391834.1,
AL392046.1, AL392048.1, AL392086.1, AL392089.1, AL392172.1, AL392183.1, AL441943.1, AL441943.2, AL442067.1, AL442071.1, AL442125.1, AL442128.2, AL442163.1, AL442638.1, AL445183.1, AL445190.1, AL445193.2, AL445307.1, AL445423.1, AL445490.1, AL445493.2, AL445584.2, AL445623.1, AL445645.1, AL445647.1,
AL445649.1, AL445685.1, AL449266.1, AL449423.1, AL450263.1, AL450306.1, AL450313.1, AL450344.2, AL450344.3, AL450345.1, AL450468.1, AL450468.2, AL450469.1, AL450990.1, AL450992.1, AL451042.1, AL451069.2, AL451074.5, AL451081.1, AL451085.1, AL451105.2, AL451137.2, AL451140.1, AL451164.1, AL512274.1,
AL512288.1, AL512303.1, AL512347.1, AL512380.2, AL512488.1, AL512506.1, AL512598.1, AL512604.3, AL512625.2, AL512643.1, AL512649.2, AL512662.1, AL512791.1, AL513164.1, AL513165.1, AL513304.1, AL513314.1, AL513314.2, AL513320.1, AL513321.2, AL513327.1, AL513478.2, AL513534.2, AL583722.2, AL583803.1,
AL583805.2, AL583810.3, AL583852.1, AL583859.1, AL589642.2, AL589745.2, AL589843.1, AL589923.1, AL589935.1, AL589990.1, AL590068.1, AL590235.1, AL590302.1, AL590408.1, AL590422.1, AL590483.2, AL590490.1, AL590560.2, AL590609.3, AL590644.1, AL590666.1, AL590666.3, AL590705.1, AL590723.1, AL590727.1,
AL590787.1, AL590822.1, AL590867.1, AL591030.1, AL591167.1, AL591222.1, AL591504.1, AL591686.1, AL591719.2, AL591721.1, AL591845.1, AL592071.1, AL592114.3, AL592164.1, AL592166.1, AL592402.1, AL592424.1, AL592430.1, AL592430.2, AL592431.2, AL592435.2, AL592466.1, AL592494.1, AL592494.2, AL596094.1,
AL596188.1, AL596223.2, AL596247.1, AL603840.1, AL603910.1, AL603962.1, AL606468.1, AL606519.1, AL606970.1, AL627171.1, AL627230.2, AL627443.1, AL645465.1, AL645608.1, AL645608.8, AL645939.4, AL645941.1, AL646090.1, AL662791.1, AL662844.4, AL662884.1, AL662889.1, AL669970.2, AL669970.3, AL672277.1,
AL683813.1, AL683887.1, AL691403.2, AL691420.1, AL691482.3, AL691515.1, AL691515.2, AL713851.2, AL713965.1, AL731537.2, AL731566.2, AL731566.3, AL731568.1, AL731575.1, AL731577.2, AL732292.2, AL732314.6, AL772337.2, AL807740.1, AL807752.2, AL807752.3, AL807752.5, AL807757.2, AL807761.3, AL928596.1,
AL928654.2, AL928921.1, AL929288.1, ALAD, ALAS1, ALAS2, ALB, ALCAM, ALDH16A1, ALDH18A1, ALDH1A1, ALDH1A2, ALDH1A3, ALDH1A3-AS1, ALDH1B1, ALDH1L1, ALDH1L1-AS1, ALDH1L1-AS2, ALDH1L2, ALDH2, ALDH3A1, ALDH3A2, ALDH3B1, ALDH3B2, ALDH4A1,
ALDH5A1, ALDH6A1, ALDH7A1, ALDH7A1P2, ALDH8A1, ALDH9A1, ALDOA, ALG1, ALG10, ALG10B, ALG11, ALG12, ALG13, ALG14, ALG1L1P, ALG1L2, ALG1L5P, ALG1L9P, ALG2, ALG3, ALG5, ALG6, ALG8, ALG9, ALK,
ALKAL2, ALKBH1, ALKBH2, ALKBH3, ALKBH3-AS1, ALKBH4, ALKBH5, ALKBH6, ALKBH7, ALKBH8, ALLC, ALMS1, ALMS1-IT1, ALOX12, ALOX12P2, ALOX15, ALOX5, ALOX5AP, ALOXE3, ALPK1, ALPK2, ALPL, ALS2, ALS2CL, ALYREF,
AMACR, AMANZI, AMBP, AMBRA1, AMD1, AMDHD1, AMDHD2, AMELY, AMER1, AMER2, AMFR, AMH, AMIGO1, AMIGO2, AMMECR1, AMMECR1L, AMMECR1LP1, AMN, AMN1, AMN1-AS1, AMOT, AMOTL1, AMOTL2, AMPD2, AMPD3,
AMPH, AMT, AMTN, AMY1A, AMY2A, AMY2B, AMZ1, AMZ2, AMZ2P1, ANAPC1, ANAPC10, ANAPC11, ANAPC13, ANAPC15, ANAPC15P2, ANAPC16, ANAPC2, ANAPC4, ANAPC5, ANAPC7, ANG, ANGEL1, ANGEL2, ANGPT1, ANGPT2,
ANGPTL1, ANGPTL2, ANGPTL3, ANGPTL4, ANGPTL5, ANGPTL6, ANGPTL7, ANGPTL8, ANK1, ANK2, ANK2-AS1, ANK3, ANKAR, ANKDD1B, ANKEF1, ANKFN1, ANKFY1, ANKH, ANKHD1, ANKHD1-DT, ANKHD1-EIF4EBP3, ANKIB1, ANKK1, ANKLE1, ANKLE2,
ANKMY1, ANKMY2, ANKRA2, ANKRD1, ANKRD10, ANKRD11, ANKRD11-AS2, ANKRD11-DT, ANKRD12, ANKRD13A, ANKRD13B, ANKRD13C, ANKRD13C-DT, ANKRD13D, ANKRD16, ANKRD17, ANKRD17-DT, ANKRD18B, ANKRD18FP, ANKRD19P, ANKRD2, ANKRD20A11P, ANKRD20A5P, ANKRD20A8P, ANKRD22,
ANKRD23, ANKRD24, ANKRD26, ANKRD27, ANKRD28, ANKRD29, ANKRD30B, ANKRD30BP1, ANKRD31, ANKRD33, ANKRD33B, ANKRD33BP1, ANKRD34A, ANKRD34B, ANKRD34C, ANKRD35, ANKRD36, ANKRD36BP2, ANKRD36C, ANKRD37, ANKRD39, ANKRD40, ANKRD40CL, ANKRD42, ANKRD42-DT,
ANKRD44, ANKRD44-IT1, ANKRD46, ANKRD49, ANKRD50, ANKRD52, ANKRD53, ANKRD54, ANKRD55, ANKRD55-AS1, ANKRD6, ANKRD62, ANKRD62P1, ANKRD63, ANKRD7, ANKRD9, ANKS1A, ANKS1B, ANKS3, ANKS4B, ANKS6, ANKUB1, ANKZF1, ANLN, ANO10,
ANO2, ANO3, ANO4, ANO6, ANO7, ANO8, ANP32A, ANP32AP1, ANP32B, ANP32E, ANPEP, ANTKMT, ANTXR1, ANTXR2, ANTXRL, ANXA1, ANXA10, ANXA11, ANXA13, ANXA2, ANXA2R, ANXA2R-AS1, ANXA3, ANXA4, ANXA5,
ANXA6, ANXA7, ANXA8, ANXA8L1, ANXA9, AOAH, AOAH-IT1, AOC1, AOC3, AOC4P, AOPEP, AOX1, AOX2P, AP000146.1, AP000233.1, AP000233.2, AP000235.1, AP000254.2, AP000265.1, AP000347.2, AP000350.5, AP000355.1, AP000424.2, AP000431.2, AP000432.1,
AP000462.1, AP000470.1, AP000472.1, AP000474.1, AP000487.2, AP000640.1, AP000654.1, AP000688.3, AP000692.1, AP000692.2, AP000721.2, AP000753.1, AP000757.2, AP000766.1, AP000769.2, AP000781.1, AP000785.1, AP000786.1, AP000821.1, AP000842.1, AP000855.1, AP000857.2, AP000864.1, AP000866.6, AP000879.2,
AP000892.1, AP000894.4, AP000911.1, AP000915.1, AP000919.4, AP000936.1, AP000941.1, AP000942.2, AP000944.1, AP000962.1, AP001020.1, AP001042.2, AP001046.1, AP001094.1, AP001094.2, AP001099.1, AP001107.3, AP001107.5, AP001109.1, AP001116.1, AP001120.2, AP001160.2, AP001160.3, AP001172.1, AP001178.1,
AP001178.2, AP001180.2, AP001180.4, AP001189.5, AP001208.1, AP001267.1, AP001267.2, AP001267.4, AP001269.4, AP001271.1, AP001330.1, AP001330.4, AP001363.2, AP001412.1, AP001432.1, AP001437.1, AP001442.1, AP001464.1, AP001469.3, AP001496.1, AP001496.2, AP001547.1, AP001596.1, AP001615.1, AP001619.1,
AP001619.2, AP001625.1, AP001652.1, AP001775.2, AP001880.2, AP001893.3, AP001970.1, AP001972.2, AP001972.4, AP001978.1, AP002008.1, AP002358.1, AP002360.2, AP002360.3, AP002383.2, AP002414.5, AP002433.1, AP002439.1, AP002478.2, AP002761.4, AP002770.1, AP002802.1, AP002812.3, AP002815.1, AP002856.3,
AP002892.2, AP003027.1, AP003031.1, AP003043.1, AP003059.1, AP003059.2, AP003064.1, AP003064.2, AP003068.1, AP003071.1, AP003071.4, AP003086.2, AP003117.2, AP003119.1, AP003119.3, AP003123.1, AP003128.1, AP003168.2, AP003170.4, AP003171.1, AP003306.1, AP003306.2, AP003354.2, AP003393.1, AP003396.3,
AP003419.2, AP003419.3, AP003472.2, AP003476.1, AP003486.1, AP003498.1, AP003717.1, AP003718.1, AP003774.1, AP003973.2, AP004609.1, AP004609.3, AP005062.1, AP005120.1, AP005121.1, AP005131.2, AP005137.1, AP005137.2, AP005210.1, AP005242.3, AP005262.2, AP005264.1, AP005264.3, AP005271.1, AP005273.1,
AP005329.2, AP005329.3, AP005432.1, AP005432.2, AP005436.3, AP006259.1, AP006287.2, AP006295.1, AP006333.1, AP006621.1, AP006621.2, AP007216.2, AP1AR, AP1B1, AP1G1, AP1G2, AP1M1, AP1M2, AP1S1, AP1S2, AP1S3, AP2A1, AP2A2, AP2B1, AP2M1,
AP2S1, AP3B1, AP3B2, AP3D1, AP3M1, AP3M2, AP3S1, AP3S1P1, AP3S2, AP4B1, AP4B1-AS1, AP4E1, AP4M1, AP4S1, AP5B1, AP5M1, AP5S1, AP5Z1, APAF1, APBA1, APBA2, APBA3, APBB1, APBB1IP, APBB2,
APBB3, APC, APC2, APEH, APELA, APEX1, APH1A, APH1B, API5, APIP, APLF, APLNR, APLP1, APLP2, APMAP, APOA1, APOA2, APOA5, APOB, APOBEC1, APOBEC2, APOBEC3A, APOBEC3B, APOBEC3C, APOBEC3D,
APOBEC3F, APOBEC3G, APOBEC3H, APOBR, APOC1P1, APOC2, APOC3, APOD, APOF, APOH, APOL2, APOL3, APOL4, APOL6, APOLD1, APOM, APOO, APOOL, APP, APP-DT, APPBP2, APPL1, APPL2, APRT, APTR,
APTX, AQP10, AQP3, AQP4, AQP4-AS1, AQP5, AQP5-AS1, AQP7, AQP8, AQP9, AQR, AR, ARAF, ARAP1, ARAP1-AS2, ARAP2, ARAP2-AS1, ARAP3, ARB2A, ARCN1, AREG, AREL1, ARF1, ARF3, ARF4,
ARF5, ARF6, ARFGAP1, ARFGAP2, ARFGAP3, ARFGEF1, ARFGEF1-DT, ARFGEF2, ARFGEF3, ARFIP1, ARFIP2, ARFRP1, ARG1, ARG2, ARGFX, ARGLU1, ARHGAP10, ARHGAP11A, ARHGAP11B-DT, ARHGAP12, ARHGAP15, ARHGAP17, ARHGAP18, ARHGAP19, ARHGAP19-SLIT1,
ARHGAP20, ARHGAP21, ARHGAP22, ARHGAP23, ARHGAP23P1, ARHGAP24, ARHGAP25, ARHGAP26, ARHGAP27, ARHGAP27P1-BPTFP1-KPNA2P3, ARHGAP28, ARHGAP29, ARHGAP29-AS1, ARHGAP30, ARHGAP31, ARHGAP31-AS1, ARHGAP32, ARHGAP33, ARHGAP35, ARHGAP39, ARHGAP4, ARHGAP40, ARHGAP42, ARHGAP42-AS1, ARHGAP44,
ARHGAP45, ARHGAP5, ARHGAP8, ARHGAP9, ARHGDIA, ARHGDIB, ARHGDIG, ARHGEF1, ARHGEF10, ARHGEF10L, ARHGEF11, ARHGEF12, ARHGEF15, ARHGEF17, ARHGEF17-AS1, ARHGEF18, ARHGEF19, ARHGEF2, ARHGEF2-AS1, ARHGEF2-AS2, ARHGEF25, ARHGEF26, ARHGEF26-AS1, ARHGEF28, ARHGEF28P1,
ARHGEF3, ARHGEF33, ARHGEF37, ARHGEF38, ARHGEF38-IT1, ARHGEF39, ARHGEF4, ARHGEF40, ARHGEF6, ARHGEF7, ARHGEF9, ARID1A, ARID1B, ARID2, ARID3A, ARID3B, ARID4A, ARID4B, ARID5A, ARID5B, ARIH1, ARIH2, ARIH2OS, ARK2C, ARK2N,
ARL1, ARL10, ARL11, ARL13A, ARL14, ARL14EP, ARL14EPL, ARL14EPP1, ARL15, ARL16, ARL17A, ARL17B, ARL2, ARL2-SNX15, ARL2BP, ARL2BPP10, ARL2BPP5, ARL3, ARL4A, ARL4D, ARL5A, ARL5AP3, ARL5B, ARL5C, ARL6,
ARL6IP1, ARL6IP4, ARL6IP5, ARL8B, ARL8BP1, ARLN, ARLNC1, ARMC1, ARMC10, ARMC12, ARMC2, ARMC3, ARMC5, ARMC6, ARMC8, ARMC9, ARMCX1, ARMCX2, ARMCX3, ARMCX4, ARMCX6, ARMH1, ARMH3, ARMH4, ARNT,
ARNT2, ARNT2-AS3, ARNT2-DT, ARPC1A, ARPC1B, ARPC1BP1, ARPC2, ARPC3, ARPC4, ARPC4-TTLL3, ARPC5, ARPC5L, ARPIN, ARPIN-AP3S2, ARPP19, ARPP21, ARPP21-AS1, ARRB1, ARRB2, ARRDC1, ARRDC1-AS1, ARRDC2, ARRDC3, ARRDC3-AS1, ARRDC4,
ARRDC5, ARSA, ARSB, ARSD, ARSF, ARSG, ARSI, ARSJ, ARSK, ARSL, ART1, ART3, ART4, ARTN, ARV1, ARVCF, ARX, ASAH1, ASAH2, ASAH2B, ASAP1, ASAP2, ASAP3, ASB1, ASB10,
ASB13, ASB14, ASB15, ASB15-AS1, ASB16-AS1, ASB17, ASB18, ASB2, ASB4, ASB5, ASB6, ASB7, ASB8, ASB9, ASCC1, ASCC2, ASCC3, ASF1A, ASF1B, ASGR1, ASGR2, ASH1L, ASH2L, ASIC1, ASIC3,
ASIC4, ASIC5, ASL, ASMER1, ASNS, ASNSD1, ASNSP4, ASPA, ASPG, ASPH, ASPHD1, ASPHD2, ASPM, ASPN, ASPSCR1, ASRGL1, ASS1, ASS1P3, ASTE1, ASTL, ASTN1, ASTN2, ASXL1, ASXL2, ASXL3,
ASZ1, ATAD1, ATAD2, ATAD2B, ATAD3A, ATAD3B, ATAD3C, ATAD5, ATAT1, ATCAY, ATE1, ATF1, ATF2, ATF3, ATF4, ATF5, ATF6, ATF6-DT, ATF6B, ATF7, ATF7-NPFF, ATF7IP, ATF7IP2, ATG10, ATG101,
ATG12, ATG13, ATG14, ATG16L1, ATG16L2, ATG2A, ATG2B, ATG3, ATG4A, ATG4B, ATG4C, ATG4D, ATG5, ATG7, ATG9A, ATG9B, ATIC, ATL1, ATL2, ATM, ATMIN, ATN1, ATOH1, ATOH7, ATOSA,
ATOSB, ATOX1, ATP10A, ATP10B, ATP10D, ATP11A, ATP11B, ATP11C, ATP13A1, ATP13A3, ATP13A4, ATP13A5, ATP1A1, ATP1A1-AS1, ATP1A2, ATP1A4, ATP1B1, ATP1B3, ATP23, ATP2A1, ATP2A1-AS1, ATP2A2, ATP2B1, ATP2B2-IT1, ATP2B3,
ATP2B4, ATP2C1, ATP2C2, ATP4A, ATP5F1A, ATP5F1AP1, ATP5F1AP3, ATP5F1B, ATP5F1BP1, ATP5F1C, ATP5F1CP1, ATP5F1D, ATP5F1E, ATP5IF1, ATP5MC1, ATP5MC2, ATP5MC3, ATP5ME, ATP5MF, ATP5MF-PTCD1, ATP5MFP1, ATP5MFP7, ATP5MG, ATP5MGP3, ATP5MJ,
ATP5MK, ATP5PB, ATP5PBP1, ATP5PBP2, ATP5PD, ATP5PF, ATP5PO, ATP6AP1, ATP6AP1-DT, ATP6AP2, ATP6V0A1, ATP6V0A2, ATP6V0A4, ATP6V0B, ATP6V0C, ATP6V0D1, ATP6V0D1-DT, ATP6V0D2, ATP6V0E1, ATP6V0E1P1, ATP6V1A, ATP6V1B1-AS1, ATP6V1B2, ATP6V1C1, ATP6V1C2,
ATP6V1D, ATP6V1E1, ATP6V1E2, ATP6V1F, ATP6V1G2, ATP6V1G2-DDX39B, ATP6V1G3, ATP6V1H, ATP7A, ATP7B, ATP7BP1, ATP8A1, ATP8A2, ATP8B1, ATP8B1-AS1, ATP8B2, ATP8B3, ATP8B4, ATP8B5P, ATP9A, ATP9B, ATPAF1, ATPAF2, ATPSCKMT, ATR,
ATRAID, ATRN, ATRNL1, ATRX, ATXN1, ATXN10, ATXN1L, ATXN2, ATXN2L, ATXN3, ATXN7, ATXN7L1, ATXN7L2, ATXN7L3, ATXN7L3-AS1, ATXN7L3B, ATXN8OS, AUH, AUNIP, AUP1, AURKA, AURKAIP1, AURKB, AURKBP1, AUTS2,
AVEN, AVIL, AVL9, AVPI1, AVPR2, AWAT2, AXDND1, AXIN1, AXIN2, AXL, AZGP1, AZI2, AZIN1, AZIN2, AZU1, B2M, B3GALNT1, B3GALNT2, B3GALT1-AS1, B3GALT4, B3GALT5, B3GALT6, B3GALT9, B3GAT1, B3GAT1-DT,
B3GAT3, B3GLCT, B3GNT2, B3GNT3, B3GNT5, B3GNT8, B3GNTL1P2, B4GALNT1, B4GALT1, B4GALT1-AS1, B4GALT2, B4GALT3, B4GALT4, B4GALT5, B4GALT6, B4GALT7, B4GAT1, B4GAT1-DT, B9D1, B9D2, BAALC, BABAM1, BABAM2, BACC1, BACE1,
BACE2, BACH2, BAD, BAG1, BAG2, BAG3, BAG4, BAG5, BAG6, BAHCC1, BAHD1, BAIAP2, BAIAP2-DT, BAIAP2L1, BAIAP2L2, BAIAP3, BAK1, BAMBI, BANCR, BANF1, BANF2, BANK1, BANP, BAP1, BARD1,
BARHL1, BARX2, BASP1, BASP1-AS1, BATF, BATF2, BATF3, BAX, BAZ1A, BAZ1A-AS1, BAZ1B, BAZ2A, BAZ2B, BAZ2B-AS1, BBC3, BBIP1, BBIP1P1, BBLN, BBOF1, BBOX1, BBS1, BBS10, BBS12, BBS2, BBS4,
BBS5, BBS7, BBS7-DT, BBS9, BBX, BCAM, BCAN, BCAN-AS2, BCAP29, BCAP31, BCAR1, BCAR3, BCAS1, BCAS2, BCAS3, BCAS3-AS1, BCAS4, BCAT1, BCAT2, BCCIP, BCDIN3D, BCHE, BCKDHA, BCKDHB, BCKDK,
BCL10, BCL11A, BCL11B, BCL2, BCL2A1, BCL2L1, BCL2L10, BCL2L11, BCL2L12, BCL2L13, BCL2L14, BCL2L15, BCL2L2, BCL2L2-PABPN1, BCL3, BCL6, BCL6B, BCL7A, BCL7B, BCL7C, BCL9, BCL9L, BCLAF1, BCLAF3, BCO1,
BCO2, BCOR, BCORL1, BCR, BCRP2, BCRP3, BCRP4, BCRP9, BCS1L, BCYRN1, BDH1, BDH2, BDKRB1, BDKRB2, BDNF, BDNF-AS, BDP1, BEAN1, BECN1, BEGAIN, BEND3, BEND3P2, BEND5, BEND6, BEND7,
BEST1, BEST3, BET1, BET1L, BEX2, BEX4, BFAR, BFSP1, BFSP2, BFSP2-AS1, BGLAP, BGLT3, BGN, BHLHE22-AS1, BHLHE40, BHLHE40-AS1, BHLHE41, BHMT, BHMT2, BICC1, BICD1, BICD1-AS1, BICD2, BICDL1, BICRA,
BICRA-AS2, BICRAL, BID, BIN1, BIN2, BIN3, BIRC2, BIRC3, BIRC5, BIRC6, BISPR, BIVM, BKGD, BLACAT1, BLACE, BLCAP, BLK, BLM, BLMH, BLNK, BLOC1S1, BLOC1S2, BLOC1S3, BLOC1S4, BLOC1S5,
BLOC1S5-TXNDC5, BLOC1S6, BLTP1, BLTP2, BLTP3B, BLTP3B-DT, BLVRA, BLVRB, BLZF1, BMERB1, BMF, BMI1, BMI1P1, BMP1, BMP10, BMP2K, BMP2K-DT, BMP4, BMP5, BMP7, BMP8B, BMPER, BMPR1A, BMPR1B, BMPR2,
BMS1, BMS1P1, BMS1P17, BMS1P4, BMS1P4-AGAP5, BMX, BNC1, BNC2, BNC2-AS1, BNIP1, BNIP2, BNIP3L, BNIP3P11, BNIP3P15, BNIP3P18, BNIP3P19, BNIP3P20, BNIP3P22, BNIP3P23, BNIP3P25, BNIP3P28, BNIP3P29, BNIP3P3, BNIP3P30, BNIP3P31,
BNIP3P32, BNIP3P33, BNIP3P34, BNIP3P35, BNIP3P36, BNIP3P38, BNIP3P39, BNIP3P4, BNIP3P42, BNIP3P43, BNIP3P46, BNIP3P47, BNIP3P7, BNIP3P8, BNIP3P9, BOC, BOD1, BOD1L1, BOD1L2, BOLA1, BOLA2P3, BOLA3-DT, BOLA3P4, BOP1, BORA,
BORCS5, BORCS6, BORCS7, BORCS8, BPESC1, BPGM, BPHL, BPI, BPIFA2, BPIFB1, BPIFB2, BPIFB4, BPIFC, BPNT1, BPNT2, BPTF, BRAF, BRAP, BRAT1, BRCA1, BRCA2, BRCC3, BRCC3P1, BRD1, BRD10,
BRD2, BRD3, BRD3OS, BRD4, BRD7, BRD7P1, BRD7P2, BRD8, BRD9, BRDT, BRF1, BRF2, BRI3, BRI3BP, BRI3P2, BRICD5, BRINP2, BRINP3, BRINP3-DT, BRIP1, BRIX1, BRIX1P1, BRK1, BRK1P2, BRME1,
BRMS1, BRMS1L, BROX, BRPF1, BRPF3, BRSK1, BRSK2, BRWD1, BRWD3, BSCL2, BSDC1, BSG, BSN, BSPH1, BST1, BST2, BTAF1, BTBD1, BTBD10, BTBD16, BTBD19, BTBD2, BTBD3, BTBD3-AS1, BTBD6,
BTBD7, BTBD7P2, BTBD8, BTBD9, BTC, BTD, BTF3, BTF3L4, BTF3P14, BTF3P6, BTG1, BTG2, BTG2-DT, BTG3, BTG3-AS1, BTG4, BTK, BTLA, BTN2A1, BTN2A2, BTN2A3P, BTN3A1, BTN3A2, BTN3A3, BTNL12P,
BTNL2, BTNL8, BTRC, BUB1, BUB1B, BUB3, BUD13, BUD13-DT, BUD23, BUD31, BX005214.1, BX284668.6, BX322234.2, BX323046.1, BX324167.2, BX470209.2, BX539320.1, BX546450.2, BX640514.1, BX649601.1, BX664718.1, BYSL, BZW1, BZW1-AS1, BZW2,
C10orf105, C10orf113, C10orf120, C10orf143, C10orf53, C10orf55, C10orf67-AS1, C10orf71, C10orf88, C10orf88B, C10orf90, C10orf95-AS1, C11orf21, C11orf24, C11orf42, C11orf52, C11orf58, C11orf65, C11orf68, C11orf71, C11orf86, C11orf91, C11orf98, C12orf42, C12orf42-AS1,
C12orf43, C12orf56, C12orf57, C12orf60, C12orf74, C12orf76, C13orf46, C14orf119, C14orf132, C14orf39, C14orf93, C15orf40, C15orf61, C15orf62, C16orf46, C16orf54, C16orf82, C16orf86, C16orf89, C16orf95, C16orf95-DT, C16orf96, C17orf100, C17orf107, C17orf114,
C17orf58, C17orf67, C17orf75, C18orf32, C18orf54, C19orf12, C19orf25, C19orf38, C19orf44, C19orf47, C19orf48P, C19orf53, C19orf73, C19orf81, C19orf84, C1D, C1DP5, C1GALT1, C1GALT1C1, C1GALT1C1L, C1orf105, C1orf116, C1orf122, C1orf141, C1orf159
